GO term: positive regulation of translational initiation in response to starvation
Species: Homo sapiens
Database: Gene Ontology annotations
Description: Any process that activates or increases the frequency, rate or extent of translation initiation, as a result of deprivation of nourishment.
Identifier: GO:0071264
Synonyms: positive regulation of translational initiation in response to nutrient starvation; up regulation of translation initiation in response to starvation; up-regulation of translation initiation in response to starvation; upregulation of translation initiation in response to starvation
Parent terms: is a positive regulation of translation in response to stress; is a positive regulation of translational initiation in response to stress; is a regulation of translational initiation in response to starvation
Aspect: biological process
Evidence codes: ISS sequence or structural similarity

Genes annotated directly (1):
- EIF2AK4 (eukaryotic translation initiation factor 2 alpha kinase 4): involved in, ISS
